ZNF414 (zinc finger protein 414)
Homo sapiens, ChEA3 tissue library, colon

Content: genes co-expressed with the factor in samples of this tissue

Co-expressed genes (300):
RP4-613B23.5, FSAF1, CIDECP1, COMMD3-BMI1, TECR, LAMTOR1, PEX16, NDUFA12, CCDC159, LXN, PCTP, BOLA2, RBKS, CDK2AP2, ZNF576, LRRC24, CYP39A1, AUP1, GALT, AC011513.3, CHMP6, DNAJC17, TAB1, PIN1, DCAF6,
ABCC11, PDSS2, NDUFA7, RNF5, CIAPIN1, ASCC1, DCAKD, TMEM143, EMC4, TSLIG1, TMEM134, HCFC1R1, TUBGCP2, OXNAD1, C12orf43, ABHD8, PMS2P7, SOX30, ZNF691, RP11-77K12.1, AC104532.2, C1orf210, IQSEC2, NPHP3-ACAD11, NDUFC2-KCTD14,
DTNBP1, COMMD5, TREX1, SSBP2, RP11-849H4.2, RP11-20I23.3, TMSB4XP4, BTD, ZNF226, NAA38, PEX14, POLD4, NDUFA3, PEDS1, SGK3, ZNF767P, SPIN2B, RP11-561C5.4, BBS1, BOLA3, CAAP1, TCN2, RAB11B, ATOH1, TMEM11,
COMMD7, TBC1D10A, PMS2P4, UBE2L5, MIF4GD, MCEE, SLC25A53, C9orf152, PIN4, ZNRF2, TCHP, ZNF687, NCALD, FXYD1, FARS2, COPE, HSD17B1, POLR2I, PRR15L, B3GNT8, ZSWIM1, ZNF606, SLC35E2A, ANKMY1, ALKBH3,
RPH3AL, STX5, RP11-599B13.6, CISD1, MRPS11, ZFP64, SFXN5, DR1, RDH5, RP11-26J3.4, RNASE1, PPIL6, ZNHIT6, REEP4, KRTCAP2, PLPBP, FAM120AOS, ATP5IF1, ABHD13, DEGS2, SYNJ2BP-COX16, PRSS3, MED19, RP11-80H5.5, TRIP4,
CUX1, GAL3ST2, MRPL34, TM9SF1, MANSC1, SPA17, RP11-255H23.2, ATAT1, DFFB, OTUB1, TOP3A, ABHD14B, ZNF771, FDX1, STPG1, CCL15-CCL14, TAPBP, MARCHF3, SLC29A3, DAD1, CDPF1, C19orf53, ANG, SGSM3, UBALD2,
RBM42, TMEM69, CTC-487M23.8, RP11-196G11.1, P2RY6, DDX12P, WASH3P, RP11-371E8.4, BIN3, COX6C, KXD1, TMEM171, DNAJC15, ATP23, ANAPC15, PYY, ATP5PF, ZNF706, GPR35, MRPL43, EXOSC3, OST4, HCG4P7, ZDHHC13, BORCS8-MEF2B,
ZFPL1, NOL7, ZP3, NUDT16L2P, GSS, MPC1, GANC, GGT5, TRMT2B, CAMTA1, CCL28, RSBN1L, SLC35A4, SUGT1, NDUFB10, FOLR2, BLOC1S4, TNFSF10, SMIM19, SPRYD4, TPST2, HAUS7, CXCL14, COG1, ATG5,
STOML1, CST3, CYTH1, FKBP2, CDK9, MS4A4A, LGALS3, GLOD5, COPS5, NDUFB6, C20orf96, TMEM72, COX7B, ZNF282, FLYWCH2, MPV17, ZBTB45, ZNF346, CRB3, SIRT7, ECD, PRPF18, TAMM41, DUSP28, RAB19,
PIK3R2, ALG9, RNF146, DDX20, SPATA2L, SPIB, OCEL1, ETFRF1, ARMCX4, SDCCAG8, PTGES3L, ZNF682, ATXN7L1, TAPBPL, SIDT1, BRME1, MTG1, AL358852.1, POU2F1, THAP3, SUCLG1, SLC25A38, F8A3, HACE1, AC241585.1,
GTF2E1, WDR83OS, CRACR2A, AP3S2, CNKSR1, RP11-977G19.10, ELF2, SHD, H2BC7, ZNF71, STAM2, PIGF, PLPP6, SURF6, PRR34, SPSB3, RP11-404P21.8, RPP25L, YIPF2, IFIH1, RBX1, APBA3, METAP1, ATP6V0D1, MAGEH1,
MAP1LC3A, METTL2A, LINS1, AC138517.6, DAO, GARIN5A, GLYCTK, MTLN, POMK, ZNF232, ATF1, ACTR3C, DSCAML1, ATP5MF, FAXDC2, LRRC26, CAPN13, TBC1D31, RNLS, PPDPF, RPS27L, TSTD1, SUPT3H, SNURF, JOSD2
